Organism: Mus musculus
Source: miEAA, GO Annotations indirect mature

microRNAs (2):
- mmu-miR-136-5p
- mmu-miR-7a-5p

microRNA set: mitochondrial DNA metabolic process (GO:0032042)
